Organism: Saccharomyces cerevisiae S288C
Source: Saccharomyces Genome Database phenotype annotations

Genes whose perturbation gives this phenotype (1):
- ISC1 (inositol phosphosphingolipid phospholipase): null, classical genetics PMID:16201964

Phenotype: chemical compound accumulation: decreased (dihydroceramide)
Parent terms: is a chemical compound accumulation: decreased
